Organism: Bos taurus
Source: Gene Ontology annotations
Aspect: cellular component
Evidence codes: IBA biological aspect of ancestor; IDA direct assay; IEA electronic annotation; ISS sequence or structural similarity

Genes annotated directly (7):
- DBH (dopamine beta-hydroxylase): is active in, IBA | located in, IEA
- ITPR2 (inositol 1,4,5-trisphosphate receptor type 2): is active in, IBA | part of, IDA PMID:11584008
- PAM (peptidylglycine alpha-amidating monooxygenase): located in, IDA PMID:2059626
- SLC18A2 (solute carrier family 18 member A2): located in, ISS
- SLC30A8 (solute carrier family 30 member 8): is active in, IEA | located in, IEA
- TMED10 (transmembrane p24 trafficking protein 10): located in, ISS; IEA
- TMEM184A (transmembrane protein 184A): located in, IEA; ISS

Genes annotated directly: located in, IEA (6):
RAB26, CPE, VAMP8, SYCN, SLC30A5, ICA1

Genes annotated directly: is active in, IBA (5):
- F1MV05
- ITPR1 (inositol 1,4,5-trisphosphate receptor type 1)
- ITPR3 (inositol 1,4,5-trisphosphate receptor type 3)
- MOXD1 (monooxygenase DBH like 1)
- SCG3 (secretogranin III)

Further genes annotated to more specific terms (47):
DNAJC5, SERPINA5, TMCO2, CAV2, MFGE8, ABCA3, ANXA8L1, LOC104972622, TEKT3, LOC101904413, TMEM63B, VPS13B, PCSK4, STX3, CYB561, SLC17A9, A0AAA9S9T4, SYP, DNM1, LOC518224, STXBP2, SPACA4, ATP8A1, ANXA6, TMEM225,
ANXA3, SNCA, TMEM190, SYT1, TRIP11, SLC30A2, ABCA12, ANXA4, SPACA1, PKDREJ, AQP1, IZUMO3, ANXA7, IZUMO1, PNLIPRP2, SELP, SLC11A1, TMEM95, HYAL3, CD46, ANXA11, EQTN

GO term: secretory granule membrane
The lipid bilayer surrounding a secretory granule.
Identifier: GO:0030667
Parent terms: is a cytoplasmic vesicle membrane; is a bounding membrane of organelle; part of secretory granule
Child terms with annotated genes: acrosomal membrane (22); platelet dense granule membrane (1); platelet alpha granule membrane (2); dense core granule membrane (1); azurophil granule membrane (1); chromaffin granule membrane (14); zymogen granule membrane (8); tertiary granule membrane (1); lamellar body membrane (3)
